Relations of Homo sapiens NREP in curated interaction databases, through Pathway Commons

NREP interacts with ACTB (BioGRID) [PMID 25336651]; ATM (IntAct/BioGRID) [PMID 25640309]; DDX39A (BioGRID) [PMID 32393512]; EEF1A1 (IntAct/BioGRID) [PMID 21900206]; EIF3B (BioGRID) [PMID 25336651]; EIF3G (BioGRID) [PMID 25336651]; EIF6 (IntAct) [PMID 22365962]; ELAVL1 (BioGRID) [PMID 19322201]; FLNA (BioGRID) [PMID 25336651]; GDI2 (BioGRID) [PMID 25336651]; IGSF21 (IntAct/BioGRID) [PMID 16169070]; KMT2B (IntAct/BioGRID) [PMID 21900206]; MAGED1 (BioGRID) [PMID 21109781]; MYH9 (BioGRID) [PMID 25336651]; RAB7A (BioGRID) [PMID 25336651]; RBMX (BioGRID) [PMID 25336651]; RIGI (BioGRID) [PMID 32513696]; RPS13 (BioGRID) [PMID 25336651]; SLCO2B1 (HPRD) [PMID 16169070].